Gene set: PMC4669786-cddis201510x7.xls-Union Down 663 Vs CTR 12H 24h-Unnamed 1
Species: Homo sapiens
Database: Enrichr library Rummagene signatures
Study: PMC4669786
Set type: gene sets mined from supplementary tables of open-access papers
Resource: https://rummagene.com/

Labelled down (85):
- DDA1 (DET1 and DDB1 associated 1)
- RFX1 (regulatory factor X1)
- QSER1 (glutamine and serine rich 1)
- RAB8A (RAB8A, member RAS oncogene family)
- RIMBP3B (RIMS binding protein 3B)
- STC1 (stanniocalcin 1)
- RPL28 (ribosomal protein L28)
- EPHB2 (EPH receptor B2)
- CCN2 (cellular communication network factor 2)
- YIF1B (Yip1 interacting factor homolog B, membrane trafficking protein)
- CSNK2A2 (casein kinase 2 alpha 2)
- FAM120A (family with sequence similarity 120 member A)
- PTP4A1 (protein tyrosine phosphatase 4A1)
- NKIRAS2 (NFKB inhibitor interacting Ras like 2)
- PLAGL2 (PLAG1 like zinc finger 2)
- TNRC18 (trinucleotide repeat containing 18)
- PACC1 (proton activated chloride channel 1)
- BRD3 (bromodomain containing 3)
- PCBP1 (poly(rC) binding protein 1)
- RNPEPL1 (arginyl aminopeptidase like 1)
- STK11 (serine/threonine kinase 11)
- DOLK (dolichol kinase)
- NT5DC1 (5'-nucleotidase domain containing 1)
- ATP6V0C (ATPase H+ transporting V0 subunit c)
- ATOX1 (antioxidant 1 copper chaperone)
- SH3BGRL (SH3 domain binding glutamate rich protein like)
- CUX1 (cut like homeobox 1)
- LRRC8D (leucine rich repeat containing 8 VRAC subunit D)
- ZBTB45 (zinc finger and BTB domain containing 45)
- NPW (neuropeptide W)
- RIN3 (Ras and Rab interactor 3)
- B4GALT2 (beta-1,4-galactosyltransferase 2)
- FAAP20 (FA core complex associated protein 20)
- PHPT1 (phosphohistidine phosphatase 1)
- CHCHD10 (coiled-coil-helix-coiled-coil-helix domain containing 10)
- RIMBP3 (RIMS binding protein 3)
- PITPNB (phosphatidylinositol transfer protein beta)
- B3GLCT (beta 3-glucosyltransferase)
- EPOP (elongin BC and polycomb repressive complex 2 associated protein)
- INTS15 (integrator complex subunit 15)
- PALLD (palladin, cytoskeletal associated protein)
- SRM (spermidine synthase)
- RNF10 (ring finger protein 10)
- BABAM1 (BRISC and BRCA1 A complex member 1)
- FBXL16 (F-box and leucine rich repeat protein 16)
- RIMBP3C (RIMS binding protein 3C)
- NEXN (nexilin F-actin binding protein)
- VEGFB (vascular endothelial growth factor B)
- ZNF598 (zinc finger protein 598, E3 ubiquitin ligase)
- RAB35 (RAB35, member RAS oncogene family)
- GTF2H5 (general transcription factor IIH subunit 5)
- KIAA0408 (KIAA0408)
- ZNF672 (zinc finger protein 672)
- FBXL18 (F-box and leucine rich repeat protein 18)
- AATF (apoptosis antagonizing transcription factor)
- AKT1S1 (AKT1 substrate 1)
- ECE1 (endothelin converting enzyme 1)
- MED19 (mediator complex subunit 19)
- FBRSL1 (fibrosin like 1)
- RAB11B (RAB11B, member RAS oncogene family)
- ECRG4 (ECRG4 augurin precursor)
- NPS (neuropeptide S)
- CDKN2A (cyclin dependent kinase inhibitor 2A)
- BAHD1 (bromo adjacent homology domain containing 1)
- SLC25A1 (solute carrier family 25 member 1)
- MTHFD1L (methylenetetrahydrofolate dehydrogenase (NADP+ dependent) 1 like)
- FOXRED2 (FAD dependent oxidoreductase domain containing 2)
- CAMK2G (calcium/calmodulin dependent protein kinase II gamma)
- ZNF628 (zinc finger protein 628)
- NANOS1 (nanos C2HC-type zinc finger 1)
- TXNDC5 (thioredoxin domain containing 5)
- BCL11A (BCL11 transcription factor A)
- COLGALT2 (collagen beta(1-O)galactosyltransferase 2)
- CNN2 (calponin 2)
- CLDN5 (claudin 5)
- FKBP15 (FKBP prolyl isomerase family member 15)
- ANKRD13B (ankyrin repeat domain 13B)
- CSK (C-terminal Src kinase)
- PLIN3 (perilipin 3)
- EVL (Enah/Vasp-like)
- FLRT3 (fibronectin leucine rich transmembrane protein 3)
- P4HB (prolyl 4-hydroxylase subunit beta)
- CCDC106 (coiled-coil domain containing 106)
- ZDHHC12 (zDHHC palmitoyltransferase 12)
- EVI2A (ecotropic viral integration site 2A)
